Gene list: vascular process in circulatory system
Species: Homo sapiens
Database: Harmonizome dataset GO Biological Process Annotations 2015
Description: A circulatory process that occurs at the level of the vasculature. (Gene Ontology, GO_0003018)
Link: http://amigo.geneontology.org/amigo/term/GO:0003018
Set type: biological process

Genes (83):
ACTA2 ADM ADRA1A ADRA1B ADRA1D ADRB1 ADRB2 ADRB3 AGT AGTR1 AGTR2 ANGPT1 APOE ARHGAP35 ATG5 AVP AZU1 BBS2 BDKRB2 CALCA CAV1 CFTR CTNNBIP1 CXCR2 DRD1
DRD5 EDN1 EDN2 EDN3 EDNRA EDNRB FGFBP3 FOXC1 FOXC2 GCH1 GCLC GCLM GJA5 GPX1 HBB HRH1 HTR1A HTR1B HTR1D HTR2A HTR2B HTR7 ITGA1 ITGB1BP1 KCNJ8
KEL KNG1 MANF MKKS MYLK3 NOS3 NPPA NPPB NPPC NPR1 NTS P2RX1 P2RX4 PDE2A PDE3A PIK3C2A PLOD3 PTPRJ RAMP2 RAP1GDS1 SERPINF2 SLC6A4 SLC8A1 SLIT2 SOD2
SRC TACR1 TACR2 TEK TJP1 TRPM4 UCN YES1
